GO term: oxidoreductase activity, acting on single donors with incorporation of molecular oxygen, incorporation of two atoms of oxygen
Species: Caenorhabditis elegans
Database: Gene Ontology annotations
Description: Catalysis of an oxidation-reduction (redox) reaction in which hydrogen or electrons are transferred from one donor, and two oxygen atoms is incorporated into a donor.
Identifier: GO:0016702
Parent terms: is a oxidoreductase activity, acting on single donors with incorporation of molecular oxygen; is a dioxygenase activity
Child terms with annotated genes: 3-hydroxyanthranilate 3,4-dioxygenase activity (1); beta-carotene 15,15'-dioxygenase activity (3); 4-hydroxyphenylpyruvate dioxygenase activity (2); homogentisate 1,2-dioxygenase activity (1); L-tryptophan 2,3-dioxygenase activity (1); acireductone dioxygenase (Ni2+-requiring) activity (3); acireductone dioxygenase [iron(II)-requiring] activity (3); carotenoid dioxygenase activity (3); cysteine dioxygenase activity (1); sulfur dioxygenase activity (1)
Aspect: molecular function
Evidence codes: IEA electronic annotation

Genes annotated directly: enables, IEA (5):
bcmo-2, bcmo-1, Y50D4C.6, F49E10.2, cdo-1

Further genes annotated to more specific terms (9):
C31H2.4 ethe-1 F42F12.4 haao-1 hgo-1 hpd-1 K07E1.1 T01D1.4 tdo-2
